Organism: Caenorhabditis elegans
Source: WormEnrichr library GO Biological Process 2018
Set type: genes annotated to a Gene Ontology biological process

Genes (9):
mrt-1, fan-1, xpa-1, msh-6, slx-1, xpf-1, msh-2, pot-2, him-18

Gene list: interstrand cross-link repair (GO:0036297)
